# peptide catabolic process (GO:0043171)

Organism: Danio rerio
Source: FishEnrichr library GO Biological Process GeneRIF Predicted zscore
Set type: genes predicted for the term from their co-expression with genes already linked to it

Genes (108):
- lft1 (lefty1)
- metap2b (methionyl aminopeptidase 2b)
- apela (apelin receptor early endogenous ligand)
- elavl1a (ELAV like RNA binding protein 1a)
- sdc4 (syndecan 4)
- fosab (Fos proto-oncogene, AP-1 transcription factor subunit b)
- ren (renin)
- tbx16 (T-box transcription factor 16)
- pcna (proliferating cell nuclear antigen)
- her8a (hairy-related 8a)
- nucleolin (nucleolin multifunctional protein)
- smo (smoothened, frizzled class receptor)
- cxcl18b (chemokine (C-X-C motif) ligand 18b)
- cdx4 (caudal type homeobox 4)
- mych (myelocytomatosis oncogene homolog)
- cert1a (ceramide transporter 1a)
- tcf21 (transcription factor 21)
- ddx39ab (DExD-box helicase 39Ab)
- akap12b (A-kinase anchoring protein 12b)
- creb3l2 (cAMP responsive element binding protein 3 like 2)
- ssrp1a (structure specific recognition protein 1a)
- snw1 (SNW domain containing 1)
- nkx2.7 (NK2 transcription factor related 7)
- lama1 (laminin subunit alpha 1)
- fbl (fibrillarin rRNA 2'-O-methyltransferase)
- hes3 (hes family bHLH transcription factor 3)
- sp5l (Sp5 transcription factor-like)
- gsc (goosecoid)
- fgf24 (fibroblast growth factor 24)
- dhfr (dihydrofolate reductase)
- sfrp1a (secreted frizzled-related protein 1a)
- her7 (hairy and enhancer of split related-7)
- slc26a6l1 (solute carrier family 26 member 6, like 1)
- pip5k1aa (phosphatidylinositol-4-phosphate 5-kinase, type I, alpha, a)
- sae1 (SUMO1 activating enzyme subunit 1)
- sox19a (SRY-box transcription factor 19a)
- egr1 (early growth response 1)
- otx2a (orthodenticle homeobox 2a)
- dpy30 (dpy-30 histone methyltransferase complex regulatory subunit)
- wt1b (WT1 transcription factor b)
- psenen (presenilin enhancer, gamma-secretase subunit)
- cyp2aa9 (cytochrome P450, family 2, subfamily AA, polypeptide 9)
- ccnd1 (cyclin D1)
- has2 (hyaluronan synthase 2)
- ruvbl2 (RuvB-like AAA ATPase 2)
- chrd (chordin)
- etv4 (ETS variant transcription factor 4)
- nxt2 (nuclear transport factor 2-like export factor 2)
- tp53 (tumor protein p53)
- bmp7a (bone morphogenetic protein 7a)
- crabp2b (cellular retinoic acid binding protein 2, b)
- slc43a1a (solute carrier family 43 member 1a)
- msgn1 (mesogenin 1)
- meox1 (mesenchyme homeobox 1)
- her5 (hairy-related 5)
- nog1 (noggin 1)
- egfra (epidermal growth factor receptor a (erythroblastic leukemia viral (v-erb-b) oncogene homolog, avian))
- myf5 (myogenic factor 5)
- socs3a (suppressor of cytokine signaling 3a)
- utp25 (UTP25 small subunit processor component)
- krt8 (keratin 8)
- fzd7a (frizzled class receptor 7a)
- lamb1a (laminin subunit beta 1a)
- acvrl1 (activin A receptor like type 1)
- greb1 (growth regulating estrogen receptor binding 1)
- bmp2b (bone morphogenetic protein 2b)
- vox (ventral homeobox)
- hdac1 (histone deacetylase 1)
- ddx27 (DEAD-box helicase 27)
- spry4 (sprouty homolog 4 (Drosophila))
- hnf1ba (HNF1 homeobox Ba)
- efnb2b (ephrin B2b)
- slc4a2a (solute carrier family 4 member 2a)
- nop10 (NOP10 ribonucleoprotein homolog (yeast))
- wls (Wnt ligand secretion mediator)
- sox3 (SRY-box transcription factor 3)
- gpc4 (glypican 4)
- gata6 (GATA binding protein 6)
- crispld2 (cysteine rich secretory protein LCCL domain containing 2)
- olig4 (oligodendrocyte transcription factor 4)
- hspb1 (heat shock protein family B (small) member 1)
- dpt (dermatopontin)
- yap1 (Yes1 associated transcriptional regulator)
- foxh1 (forkhead box H1)
- nolc1 (nucleolar and coiled-body phosphoprotein 1)
- her1 (hairy-related 1)
- csad (cysteine sulfinic acid decarboxylase)
- irx7 (iroquois homeobox 7)
- pes1 (pescadillo ribosomal biogenesis factor 1)
- jdp2b (Jun dimerization protein 2b)
- vegfd (vascular endothelial growth factor D)
- slc16a1b (solute carrier family 16 member 1b)
- cdkn1ca (cyclin dependent kinase inhibitor 1Ca)
- snai1a (snail family zinc finger 1a)
- gar1 (GAR1 ribonucleoprotein)
- dvl2 (dishevelled segment polarity protein 2)
- snu13b (SNU13 homolog, small nuclear ribonucleoprotein b (U4/U6.U5))
- cers2b (ceramide synthase 2b)
- alcamb (activated leukocyte cell adhesion molecule b)
- cenpw (centromere protein W)
- kri1 (KRI1 homolog)
- eif4ebp3l (eukaryotic translation initiation factor 4E binding protein 3, like)
- ripply1 (ripply transcriptional repressor 1)
- gata2a (GATA binding protein 2a)
- slc5a12 (solute carrier family 5 member 12)
- id1 (inhibitor of DNA binding 1, HLH protein)
- szl (sizzled)
- dkc1 (dyskerin pseudouridine synthase 1)
